Organism: Homo sapiens
Source: DisGeNET, all sources
Class: Neoplastic Process

Score 0.3 or more (4):
- EWSR1 (EWS RNA binding protein 1)
- ERG (ETS transcription factor ERG)
- FLI1 (Fli-1 proto-oncogene, ETS transcription factor)
- SMARCA5 (SNF2 related chromatin remodeling ATPase 5)

Score below 0.1, mostly text-mined (6):
- CD99 (CD99 molecule (Xg blood group))
- AGXT (alanine--glyoxylate aminotransferase)
- ETV4 (ETS variant transcription factor 4)
- LCT (lactase)
- EMBP1 (embigin pseudogene 1)
- DUX4 (double homeobox 4)

Disease: Extra-osseous Ewing's sarcoma
UMLS: C0279980
